Organism: Homo sapiens
Source: MSigDB 2026.2.Hs, GO biological process

Members (5):
- BMP4 (bone morphogenetic protein 4)
- CDKN2A (cyclin dependent kinase inhibitor 2A)
- GNRH1 (gonadotropin releasing hormone 1)
- IHH (Indian hedgehog signaling molecule)
- TMEM131L (transmembrane 131 like)

Gene list: GOBP_NEGATIVE_REGULATION_OF_IMMATURE_T_CELL_PROLIFERATION
negative regulation of immature T cell proliferation
Exact source: GO:0033087
